Organism: Mus musculus
Source: miEAA, miRWalk GO mature

microRNAs (20):
mmu-let-7b-5p, mmu-miR-103-3p, mmu-miR-107-3p, mmu-miR-124-3p, mmu-miR-136-5p, mmu-miR-149-5p, mmu-miR-17-5p, mmu-miR-19b-3p, mmu-miR-223-3p, mmu-miR-24-3p, mmu-miR-26a-5p, mmu-miR-297a-5p, mmu-miR-301b-3p, mmu-miR-33-5p, mmu-miR-340-5p, mmu-miR-362-5p, mmu-miR-425-5p, mmu-miR-758-3p, mmu-miR-7b-5p, mmu-miR-9-5p

microRNA set: GO0033344 cholesterol efflux
